regulation of Rho protein signal transduction
Sus scrofa, Gene Ontology annotations

Any process that modulates the frequency, rate or extent of Rho protein signal transduction.

Identifier: GO:0035023
Parent terms: is a regulation of small GTPase mediated signal transduction
Regulates: regulates Rho protein signal transduction
Child terms with annotated genes: regulation of Cdc42 protein signal transduction (6); negative regulation of Rho protein signal transduction (13); positive regulation of Rho protein signal transduction (21)
Aspect: biological process
Evidence codes: IBA biological aspect of ancestor; IEA electronic annotation; ISS sequence or structural similarity

Genes annotated directly (4):
- BCR (BCR activator of RhoGEF and GTPase): involved in, IBA; IEA
- EPS8L1 (EPS8 signaling adaptor L1): involved in, IBA; IEA
- EPS8L2 (EPS8 signaling adaptor L2): involved in, IBA; IEA
- PKP4 (plakophilin 4): involved in, ISS

Genes annotated directly: involved in, IBA (10):
- STARD8 (StAR related lipid transfer domain containing 8)
- ARHGEF18 (Rho/Rac guanine nucleotide exchange factor 18)
- DOCK9 (dedicator of cytokinesis 9)
- DOCK10 (dedicator of cytokinesis 10)
- DLC1 (DLC1 Rho GTPase activating protein)
- ARHGEF2 (Rho/Rac guanine nucleotide exchange factor 2)
- EPS8 (EGFR pathway substrate 8, signaling adaptor)
- DOCK8 (dedicator of cytokinesis 8)
- DOCK11 (dedicator of cytokinesis 11)
- DOCK7 (dedicator of cytokinesis 7)

Genes annotated directly: involved in, IEA (9):
ARHGDIB, KANK2, F1S1S8, KANK1, CDC42SE2, CDC42SE1, ARHGAP20, MYO9B, TAGAP

Further genes annotated to more specific terms (38):
ABCA1 ABL1 ABRA APOC3 APOE ARHGAP30 ARHGEF10 ARHGEF15 ARHGEF16 ARHGEF3 ARHGEF5 ARRB1 CCDC125 CHORDC1 CUL3 ERBB2 F11R F1SCI4 F2R F2RL1 FERMT2 FLCN FXR1 GPR4 GPR55
HEG1 KCTD10 KCTD13 NET1 NRP1 PLXNB1 RASIP1 ROBO1 RTN4R SCAI SEMA4D TEK TNFAIP1
